# autoimmune disease

Organism: Rattus norvegicus
Source: Rat Genome Database disease ontology annotations
Further genes annotated only to more specific terms: 1501
Evidence codes: IDA direct assay; ISO sequence orthology; ISS sequence or structural similarity

An immune system disease that is an overactive immune response of the body against substances and tissues normally present in the body resulting from an abnormal functioning of the immune system that results in the production of antibodies or T cell directed against the host tissues.

Genes annotated directly (64):
- Fbl (fibrillarin rRNA 2'-O-methyltransferase): ISO from CTD PMID:19077085
- Hp (haptoglobin): ISO from CTD PMID:16597321
- Il6 (interleukin 6): ISO from CTD PMID:19077085
- Fas (Fas cell surface death receptor): ISO from CTD PMID:22536412
- Crybb2 (crystallin, beta B2): ISO from CTD PMID:21850155
- Timp1 (TIMP metallopeptidase inhibitor 1): ISO from CTD PMID:25055964
- Tnfrsf4 (TNF receptor superfamily member 4): ISO from CTD PMID:9766631
- Stat6 (signal transducer and activator of transcription 6): ISO PMID:22867713
- Tnfrsf1a (TNF receptor superfamily member 1A): ISO from CTD PMID:21074606
- Gpr132 (G protein-coupled receptor 132): ISS from MouseDO
- Cenpa (centromere protein A): ISO PMID:10759786
- B2m (beta-2 microglobulin): ISO PMID:17214095; ISO from CTD PMID:21793797
- Hpx (hemopexin): ISO from CTD PMID:18641331
- Il18r1 (interleukin 18 receptor 1): ISO PMID:15470078
- Cxcr3 (C-X-C motif chemokine receptor 3): ISO from CTD PMID:12517959
- Copa (coat protein complex I subunit alpha): ISO from CTD PMID:25894502
- Fcgr2b (Fc gamma receptor 2B): ISO from CTD PMID:10848805; ISO PMID:18390752
- Hars1 (histidyl-tRNA synthetase 1): ISO from CTD PMID:23256773
- RT1-Bb (RT1 class II, locus Bb): ISO PMID:19210322; ISO PMID:21744463
- C1s (complement C1s): ISO from CTD PMID:11390518
- Nod2 (nucleotide-binding oligomerization domain containing 2): ISO PMID:20646002
- Itgb6 (integrin subunit beta 6): ISO from CTD PMID:25055964
- Stat3 (signal transducer and activator of transcription 3): ISO from CTD PMID:25038750
- F8 (coagulation factor VIII): ISO from CTD PMID:11886462
- Cd28 (Cd28 molecule): ISO from CTD PMID:15494542
- Ptpn22 (protein tyrosine phosphatase, non-receptor type 22): ISO from CTD PMID:21341673; ISO PMID:23619366
- RT1-Ba (RT1 class II, locus Ba): ISO PMID:21744463
- Cryaa (crystallin, alpha A): ISO from CTD PMID:21850155
- Il4 (interleukin 4): ISO from CTD PMID:19077085
- Hck (HCK proto-oncogene, Src family tyrosine kinase): ISO from CTD PMID:33617879
- Cd200 (Cd200 molecule): ISS from MouseDO
- Hmgcr (3-hydroxy-3-methylglutaryl-CoA reductase): ISO from CTD PMID:23953224
- Tg (thyroglobulin): ISO from CTD PMID:27869686
- Col1a1 (collagen type I alpha 1 chain): ISO from CTD PMID:25055964
- Ifng (interferon gamma): ISO from CTD PMID:19077085
- RT1-Db1 (RT1 class II, locus Db1): ISO PMID:21744463 | susceptibility, ISO PMID:16005081
- Hspa9 (heat shock protein family A (Hsp70) member 9): ISO from CTD PMID:21850155
- Sod2 (superoxide dismutase 2): ISO from CTD PMID:21850155
- Rapsn (receptor-associated protein of the synapse): ISO from CTD PMID:9668287
- Il2rb (interleukin 2 receptor subunit beta): ISO PMID:12196288
- Aicda (activation-induced cytidine deaminase): ISO from CTD PMID:21305519
- C9orf72 (C9orf72, member of C9orf72-SMCR8 complex): ISS from MouseDO
- Ahnak (AHNAK nucleoprotein): IDA PMID:11866458
- Ccl4 (C-C motif chemokine ligand 4): ISO PMID:21169727
- Cd40lg (CD40 ligand): ISO PMID:11535630; ISO from CTD PMID:15494542; ISO PMID:21414847
- Egr1 (early growth response 1): ISO from CTD PMID:25055964
- Sirt1 (sirtuin 1): ISO from CTD PMID:23993977
- Rbp3 (retinol binding protein 3): ISO from CTD PMID:20007828
- Krt19 (keratin 19): ISO from CTD PMID:25055964
- Pf4 (platelet factor 4): ISO from CTD PMID:20162249
- Tgfb2 (transforming growth factor, beta 2): ISO from CTD PMID:25055964
- Il17a (interleukin 17A): ISO from CTD PMID:21227906
- Casp8 (caspase 8): ISO PMID:17880769
- Fen1 (flap structure-specific endonuclease 1): ISO PMID:17589521
- Pecam1 (platelet and endothelial cell adhesion molecule 1): ISO from CTD PMID:10848805
- C4b (complement C4B): ISO from CTD PMID:20452682
- Runx1 (RUNX family transcription factor 1): ISO PMID:22551552
- Tpo (thyroid peroxidase): ISO from CTD PMID:27869686
- Tnfaip3 (TNF alpha induced protein 3): ISO from CTD PMID:24453940
- Tssk1b (testis-specific serine kinase 1B): ISO from CTD PMID:15140057
- Dnmt1 (DNA methyltransferase 1): ISO PMID:23444399
- Idh1 (isocitrate dehydrogenase (NADP(+)) 1): ISO PMID:31121195
- Siae (sialic acid acetylesterase): ISO from CTD; ISO from ClinVar PMID:20555325 | susceptibility, ISO from OMIM
- Parp1 (poly (ADP-ribose) polymerase 1): ISO PMID:16026592

Identifier: DOID:417
Synonyms: autoimmune diseases; autoimmune hypersensitivity disease; hypersensitivity reaction type II disease
Parent terms: is a immune system disease
Child terms with annotated genes: autoimmune disease of endocrine system (332); autoimmune disease of exocrine system (72); autoimmune disease of gastrointestinal tract (311); autoimmune disease of musculoskeletal system (973); autoimmune disease of urogenital tract (54); autoimmune disease of blood (54); autoimmune disease of cardiovascular system (118); immunodeficiency 85 (1); immunodeficiency 87 (1); immunodeficiency 89 (1); infantile onset multisystem autoimmune disease (5); X-linked immunodeficiency with magnesium defect, Epstein-Barr virus infection, and neoplasia (1); IgG4-related disease (1); antisynthetase syndrome (2); VEXAS syndrome (1); autoimmune interstitial lung, joint, and kidney disease (2); PFAPA syndrome (1); CINCA syndrome (1); immune dysregulation-polyendocrinopathy-enteropathy-X-linked syndrome (2); membranous glomerulonephritis (32); Addison's disease (11); IgA glomerulonephritis (86); autoimmune disease of the nervous system (381); autoimmune lymphoproliferative syndrome (8); Diabetes Mellitus, Congenital Autoimmune (1); Multisystem Autoimmune Disease with Facial Dysmorphism (1); Anti-Neutrophil Cytoplasmic Antibody-Associated Vasculitis (32); Combined Immunodeficiency with Autoimmunity and Spondylometaphyseal Dysplasia (1); Experimental Autoimmune Uveitis (27); Alpha/Beta T-Cell Lymphopenia with Gamma/Delta T-Cell Expansion, Severe Cytomegalovirus Infection, and Autoimmunity (1); IMMUNE DYSREGULATION, AUTOIMMUNITY, AND AUTOINFLAMMATION (2); Spondyloenchondrodysplasia (1)
